Organism: Mus musculus
Source: TFLink, small- and large-scale evidence

Targets (3):
Fgf10, Fgf8, Nr2f1

Transcription factor: Sp8 (trans-acting transcription factor 8)
